Organism: Homo sapiens
Source: Harmonizome dataset Pathway Commons Protein-Protein Interactions
Set type: interacting protein
Association: protein-protein associations from low-throughput or high-throughput protein-protein interaction data
Measurement: association by data aggregation

Genes (2434):
A1CF, A2M, AAK1, AAMP, AARS1, ABAT, ABCD1, ABCD3, ABCE1, ABCF1, ABCF3, ABHD10, ABT1, ACAA1, ACACA, ACAD9, ACADM, ACAT1, ACIN1, ACLY, ACO2, ACOT13, ACOT8, ACOT9, ACOX1,
ACP1, ACSM3, ACTA2, ACTB, ACTBL2, ACTC1, ACTG1, ACTG2, ACTL6A, ACTN1, ACTN2, ACTN3, ACTN4, ACTR1A, ACTR2, ACTR3, ADAMTSL4, ADAR, ADD1, ADD3, ADK, ADNP, AFDN, AFG2A, AFG2B,
AFG3L2, AGBL1, AGL, AGO1, AGO2, AGO3, AGPAT5, AGRN, AHCY, AHNAK, AHSA1, AIFM1, AIMP1, AIMP2, AK2, AKAP1, AKAP11, AKAP5, AKAP7, AKAP8, AKAP8L, AKAP9, AKR1C1, AKR7A2, ALAD,
ALB, ALDH18A1, ALDH1B1, ALDH1L2, ALDH2, ALDH3A2, ALDH9A1, ALDOA, ALDOC, ALKBH5, ALYREF, AMPD1, ANAPC1, ANK2, ANKFY1, ANKHD1, ANKRD17, ANKRD30B, ANLN, ANP32A, ANP32B, ANXA1, ANXA2, ANXA4, ANXA5,
ANXA7, AP1B1, AP2A1, AP2A2, AP2B1, AP2M1, AP2S1, AP3B1, AP3D1, APBB1IP, APC2, APEH, APEX1, API5, APLF, APOB, APOBEC1, APOBEC3B, APOBEC3C, APOE, APP, APRT, AQR, ARAP1, ARCN1,
ARF1, ARF4, ARF5, ARF6, ARFGEF2, ARG1, ARHGAP1, ARHGAP29, ARHGAP4, ARHGEF1, ARHGEF2, ARHGEF7, ARID1A, ARL2, ARPC3, ARPC4, ARRB1, ASAH1, ASCC2, ASCC3, ASF1A, ASF1B, ASNS, ASPH, ATAD1,
ATAD3A, ATAD3B, ATAD3C, ATG16L1, ATG3, ATG4A, ATG4B, ATG7, ATIC, ATL3, ATM, ATP1A1, ATP1A2, ATP1A3, ATP1A4, ATP2A1, ATP2A2, ATP2A3, ATP2B1, ATP2B2, ATP2B3, ATP2B4, ATP4A, ATP5F1A, ATP5F1B,
ATP5F1C, ATP5F1D, ATP5ME, ATP5MG, ATP5PB, ATP5PD, ATP5PO, ATP6V1A, ATP6V1B2, ATP6V1G2, ATP6V1H, ATR, ATRX, ATXN10, ATXN2L, AUH, AURKA, AURKB, AZGP1, AZI2, BABAM1, BABAM2, BAG2, BAG4, BAG6,
BASP1, BAZ1A, BCAP31, BCAS2, BCKDHA, BCL2L2-PABPN1, BCL7C, BCLAF1, BEND5, BLM, BLVRB, BMP2K, BMS1, BOLA2, BPIFC, BRCA1, BRD8, BRIX1, BROX, BTAF1, BTF3, BUB1, BUB1B, BUB3, BUD23,
BUD31, BYSL, BZW1, BZW2, C18orf32, C19orf53, C1QBP, C8orf33, CACNA1C, CACYBP, CAD, CALCOCO2, CALD1, CALM1, CALML5, CALR, CAMK1D, CAMK2D, CAMK2G, CAMKK2, CAMSAP3, CAND1, CANX, CAP1, CAPG,
CAPN1, CAPN2, CAPNS1, CAPRIN1, CAPZA1, CAPZB, CARD9, CARM1, CARS1, CAT, CAVIN1, CAVIN3, CBL, CBR3, CBS, CBX3, CCAR1, CCDC124, CCDC180, CCDC59, CCDC86, CCDC88C, CCNB1, CCNT1, CCT2,
CCT3, CCT4, CCT5, CCT6A, CCT7, CCT8, CD2AP, CD81, CDC16, CDC23, CDC27, CDC37, CDC42, CDC5L, CDC73, CDK1, CDK12, CDK2, CDK2AP1, CDK3, CDK4, CDK5, CDK5RAP2, CDK9, CDKN2AIP,
CDSN, CELF1, CELF2, CENPE, CENPV, CFAP410, CFL1, CHCHD1, CHCHD2, CHCHD2P9, CHCHD3, CHD1L, CHD3, CHD4, CHD7, CHD8, CHEK1, CHERP, CHI3L1, CHLSN, CHMP2A, CHMP4B, CHTF18, CHTOP, CIRBP,
CIZ1, CKAP4, CKAP5, CKB, CLGN, CLIC1, CLIC2, CLIC5, CLINT1, CLNS1A, CLP1, CLPB, CLPX, CLTA, CLTB, CLTC, CLTCL1, CLU, CMAS, CMBL, CMYA5, CNBP, CNDP2, CNN2, CNN3,
CNOT1, CNOT10, CNOT11, CNOT3, CNP, COA6, COASY, COBLL1, COL17A1, COL8A1, COLGALT1, COMT, COPA, COPB1, COPB2, COPE, COPG1, COPG2, COPS3, COPS5, COPS6, CORO1B, CORO1C, CORO7, COXFA4,
CPAP, CPNE1, CPNE3, CPOX, CPS1, CPSF1, CPSF2, CPSF3, CPSF4, CPSF6, CPSF7, CPT1A, CRKL, CRYBG1, CRYZ, CS, CSDE1, CSE1L, CSF2, CSK, CSNK1A1, CSNK2A1, CSNK2A2, CSNK2B, CSTA,
CSTB, CSTF1, CSTF2, CSTF3, CTCF, CTNNA1, CTNND1, CTPS1, CTPS2, CTSA, CTSD, CTSH, CTTN, CUL1, CUL2, CUL3, CUL4A, CUL4B, CUL5, CUL9, CWC27, CWF19L1, CWF19L2, CYCS, CYFIP1,
CYFIP2, CYP2C8, CYP4Z2P, CYRIA, CYRIB, DAB2, DAGLB, DAP3, DARS1, DARS2, DAZAP1, DBN1, DBR1, DBT, DCD, DCPH1, DCTN1, DCTN2, DCUN1D1, DCXR, DDB1, DDB2, DDOST, DDR1, DDRGK1,
DDX1, DDX17, DDX18, DDX19A, DDX19B, DDX20, DDX21, DDX23, DDX24, DDX27, DDX28, DDX39A, DDX39B, DDX3X, DDX3Y, DDX41, DDX42, DDX46, DDX47, DDX5, DDX50, DDX54, DDX55, DDX56, DDX6,
DECR1, DECR2, DEK, DENND3, DEPDC7, DGAT2L7P, DHCR24, DHCR7, DHRS2, DHX15, DHX16, DHX29, DHX30, DHX36, DHX37, DHX38, DHX57, DHX8, DHX9, DIAPH1, DIAPH3, DICER1, DIDO1, DIMT1, DIS3,
DIS3L2, DKC1, DLAT, DLD, DLST, DLX4, DMAP1, DNAAF4, DNAH1, DNAJA1, DNAJA2, DNAJB1, DNAJB5, DNAJB6, DNAJC10, DNAJC13, DNAJC7, DNAJC8, DNAJC9, DNM1, DNM1L, DNM2, DNM3, DNMT1, DOCK1,
DOCK2, DOCK7, DOCK8, DOK1, DOK7, DOT1L, DPF2, DPY30, DPYSL2, DRG1, DSC1, DSC2, DSG1, DSG4, DSP, DST, DTD1, DTYMK, DUS3L, DUT, DYNC1H1, DYNC1I2, DYNC1LI1, DYNC1LI2, DYNLL1,
EBNA1BP2, ECH1, ECPAS, EDC4, EEA1, EED, EEF1A1, EEF1A1P5, EEF1A2, EEF1B2, EEF1D, EEF1E1, EEF1G, EEF2, EEFSEC, EFTUD2, EGFR, EHD1, EHD4, EHHADH, EIF2AK2, EIF2S1, EIF2S2, EIF2S3, EIF3A,
EIF3B, EIF3C, EIF3D, EIF3E, EIF3F, EIF3G, EIF3H, EIF3I, EIF3K, EIF3L, EIF3M, EIF4A1, EIF4A2, EIF4A3, EIF4B, EIF4E, EIF4G1, EIF4G2, EIF4G3, EIF4H, EIF5, EIF5A, EIF5A2, EIF5AL1, EIF5B,
EIF6, ELAVL1, ELL3, ELMO2, EMD, EMG1, EML4, ENAH, ENO1, ENO2, ENO3, ENY2, EP300, EPB41, EPB41L1, EPB41L2, EPB41L5, EPDR1, EPN1, EPPK1, EPRS1, EPS15, EPS15L1, EPS8L2, ERGIC3,
ERH, ERI1, ERLIN1, ERLIN2, ERO1A, ERP29, ESD, ESF1, ESR1, ESRP2, ESYT1, ESYT2, ETF1, ETFA, ETV6, EWSR1, EXOC1, EXOC2, EXOC3, EXOC4, EXOC5, EXOC7, EXOSC1, EXOSC10, EXOSC2,
EXOSC3, EXOSC4, EXOSC5, EXOSC6, EXOSC7, EXOSC9, EZR, F7, F8, FAF2, FAM120A, FAM91A1, FANCI, FAR1, FARP1, FARS2, FARSB, FASN, FASTKD2, FAU, FBL, FBXL13, FBXO22, FBXO6, FCF1,
FDFT1, FEN1, FER, FERMT1, FERMT2, FERMT3, FGFBP1, FHOD1, FIP1L1, FIS1, FKBP10, FKBP1A, FKBP3, FKBP4, FKBP8, FLCN, FLG, FLG2, FLII, FLNA, FLNB, FLNC, FLOT1, FLOT2, FMR1,
FN1, FNIP1, FOXK1, FOXK2, FSCN1, FTO, FTSJ3, FUBP1, FUBP3, FUS, FXR1, FXR2, FYCO1, FYTTD1, G3BP1, G3BP2, G6PD, GAA, GABARAP, GABARAPL1, GABARAPL2, GAK, GALE, GALK1, GANAB,
GAPDH, GAR1, GARS1, GART, GATAD2A, GATAD2B, GCDH, GCN1, GDF15, GDI2, GEMIN2, GEMIN4, GEMIN5, GFAP, GFPT1, GFPT2, GGH, GLA, GLB1, GLO1, GLRX3, GLUD1, GM2A, GMDS, GMPPA,
GMPS, GNA12, GNA13, GNA14, GNAI2, GNAI3, GNAL, GNAO1, GNAS, GNAT3, GNB1L, GNL2, GNL3, GOLGA2, GOLGA4, GOLGA7, GOLGB1, GOT1, GP1BB, GPATCH4, GPC4, GPC6, GPI, GPKOW, GPRC5A,
GRB2, GRB7, GRK2, GRK3, GRPEL1, GRSF1, GRWD1, GSDME, GSK3A, GSK3B, GSN, GSPT1, GSTK1, GSTO1, GSTP1, GTF2B, GTF2E1, GTF2E2, GTF2F2, GTF2I, GTF3C1, GTF3C2, GTF3C3, GTF3C4, GTF3C5,
GTPBP1, GTPBP10, GTPBP4, GUCY2F, GUF1, GULP1, GVINP1, GYG1, GYS1, H1-0, H1-1, H1-10, H1-2, H1-3, H1-4, H1-5, H1-6, H2AC1, H2AC12, H2AC13, H2AC14, H2AC19, H2AC20, H2AC21, H2AC25,
H2AC4, H2AC6, H2AC7, H2AJ, H2AX, H2AZ2, H2BC11, H2BC12, H2BC12L, H2BC13, H2BC14, H2BC15, H2BC17, H2BC18, H2BC21, H2BC26, H2BC3, H2BC5, H2BC7, H2BC9, H3-3A, H3-4, H4C6, HABP4, HACD3,
HADH, HADHA, HADHB, HARS1, HARS2, HAT1, HAX1, HBA2, HBE1, HBG1, HBG2, HBS1L, HBZ, HDAC1, HDAC2, HDAC6, HDHD5, HDLBP, HEATR1, HEATR3, HEBP1, HEBP2, HELLS, HERC2, HEXA,
HEXIM1, HEXIM2, HIBCH, HIP1, HIP1R, HIRA, HK2, HKDC1, HLA-B, HLTF, HMGA1, HMGA2, HMGB1, HMGB2, HMGB3, HNF4A, HNRNPA0, HNRNPA1, HNRNPA1L2, HNRNPA2B1, HNRNPA3, HNRNPAB, HNRNPC, HNRNPCL1, HNRNPD,
HNRNPDL, HNRNPF, HNRNPH1, HNRNPH2, HNRNPH3, HNRNPK, HNRNPL, HNRNPLL, HNRNPM, HNRNPR, HNRNPU, HNRNPUL1, HNRNPUL2, HP1BP3, HPRT1, HPSE, HRNR, HS2ST1, HSCB, HSD17B10, HSD17B4, HSD17B8, HSDL2, HSP90AA1, HSP90AA2P,
HSP90AA4P, HSP90AB1, HSP90AB2P, HSP90AB4P, HSP90B1, HSPA12A, HSPA1B, HSPA1L, HSPA4, HSPA4L, HSPA5, HSPA6, HSPA7, HSPA8, HSPA9, HSPB1, HSPD1, HSPE1, HSPG2, HSPH1, HTATSF1, HUWE1, HYOU1, IARS1, ICAM1,
IDH1, IDH2, IDI1, IDS, IFI16, IGF2BP1, IGF2BP2, IGF2BP3, IGF2R, IGHG1, IGHG2, IGHM, IGKV1-5, IGSF8, IK, IKBIP, IKBKB, IKBKE, IKBKG, IL7R, ILF2, ILF3, ILK, ILKAP, IMMT,
IMP3, IMPDH2, INPP4B, INPPL1, INSR, INTS1, INTS12, INTS13, INTS3, IPO4, IPO5, IPO7, IPO8, IPO9, IQCB1, IQGAP1, IQGAP2, IQSEC1, IRGQ, IRS4, ISG20L2, IST1, ISY1, ITGA4, ITGA5,
ITGAV, ITGB1, ITGB2, ITGB4, ITSN2, IVNS1ABP, JUP, KANK2, KARS1, KBTBD6, KCNAB1, KCNAB2, KCNH2, KCTD12, KDM1A, KEAP1, KHDRBS1, KHDRBS2, KHSRP, KIDINS220, KIF11, KIF21A, KIF27, KIF2A, KIF2C,
KIF4A, KIF5A, KIF5B, KIF5C, KIFBP, KIFC1, KLB, KLC1, KLHL12, KLHL3, KMT2D, KPNA1, KPNA2, KPNA3, KPNB1, KRR1, KRT1, KRT10, KRT13, KRT14, KRT15, KRT16, KRT17, KRT18, KRT19,
KRT2, KRT24, KRT27, KRT3, KRT31, KRT33B, KRT35, KRT4, KRT5, KRT6A, KRT6B, KRT6C, KRT7, KRT71, KRT73, KRT75, KRT76, KRT77, KRT78, KRT8, KRT80, KRT82, KRT85, KRT9, KTI12,
KTN1, KYAT3, KYNU, LAD1, LAMA3, LAMA5, LAMB2, LANCL1, LARP1, LARP1B, LARP4, LARP4B, LARP7, LARS1, LAS1L, LASP1, LCP1, LDHA, LDHB, LDLRAP1, LENG8, LETM1, LETM2, LGALS1, LGALS3BP,
LGALS7B, LGMN, LGSN, LIG3, LIMA1, LIMS1, LIN28B, LIN7A, LIN7C, LLGL1, LLGL2, LMAN2, LMNA, LMNB1, LONP1, LPCAT1, LPCAT2, LRBA, LRPPRC, LRRC15, LRRC40, LRRC47, LRRC59, LRRC8C, LRWD1,
LSG1, LSM1, LSM12, LSM14A, LSM14B, LSM2, LSM3, LSM4, LSM6, LSM7, LTV1, LUC7L, LUC7L2, LUC7L3, LYAR, LYPLA1, LYPLA2, LYZ, M6PR, MACF1, MACROD1, MACROH2A1, MAD1L1, MAGED1, MAGED2,
MAGT1, MAP1A, MAP1B, MAP1LC3A, MAP1LC3B, MAP1S, MAP2, MAP2K2, MAP2K3, MAP2K7, MAP3K11, MAP4, MAP4K4, MAP7D1, MAPK1, MAPK14, MAPK8, MAPKAPK2, MAPRE1, MARCKS, MARCKSL1, MARK1, MARK2, MARK3, MARK4,
MARS1, MAT2A, MATR3, MBD3, MBL2, MBNL1, MCCC2, MCF2L, MCF2L2, MCM2, MCM3, MCM4, MCM5, MCM6, MCM7, MDH2, MDM2, MDN1, ME2, MED1, MED14, MED4, MELK, MEMO1, MEPCE,
MET, METAP2, METTL1, METTL13, METTL16, MGME1, MICU1, MICU2, MIDEAS, MIF, MKI67, MLEC, MLF2, MLH1, MLKL, MMP2, MOGS, MORF4L1, MORF4L2, MOV10, MPG, MPHOSPH10, MPO, MPP1, MPP2,
MRE11, MRM1, MRPL1, MRPL11, MRPL12, MRPL13, MRPL15, MRPL16, MRPL18, MRPL19, MRPL2, MRPL20, MRPL22, MRPL23, MRPL24, MRPL27, MRPL3, MRPL37, MRPL38, MRPL40, MRPL41, MRPL43, MRPL44, MRPL47, MRPL48,
MRPL49, MRPL53, MRPL58, MRPL9, MRPS11, MRPS12, MRPS14, MRPS15, MRPS16, MRPS17, MRPS18B, MRPS18C, MRPS2, MRPS22, MRPS23, MRPS26, MRPS27, MRPS28, MRPS31, MRPS34, MRPS35, MRPS5, MRPS6, MRPS7, MRPS9,
MRTO4, MSH2, MSH3, MSH6, MSI2, MSN, MTA2, MTAP, MTDH, MTFMT, MTHFD1, MTHFD1L, MTPN, MTREX, MVP, MYBBP1A, MYCBP2, MYH10, MYH14, MYH9, MYL12A, MYL12B, MYL4, MYL6, MYL6B,
MYO15B, MYO18A, MYO1B, MYO1C, MYO1E, MYO1F, NAA15, NAA38, NACA, NACC1, NAP1L1, NAP1L4, NAPA, NAPG, NARS1, NARS2, NAT10, NAXE, NBN, NBPF8, NBR1, NCAPD2, NCAPD3, NCAPG, NCAPH,
NCBP1, NCCRP1, NCKAP1L, NCOA5, NCOA7, NCOR1, NCOR2, NCSTN, NDC80, NDUFA2, NDUFA5, NDUFA9, NDUFS1, NDUFS3, NDUFV2, NECAP2, NEDD4, NEDD8, NEFH, NEK1, NEK9, NELFA, NELFB, NELFCD, NELFE,
NFATC2IP, NFIC, NFKB1, NHERF1, NHP2, NIBAN1, NIBAN2, NIF3L1, NIP7, NIPBL, NIPSNAP1, NIPSNAP2, NISCH, NKRF, NME1, NME2, NME4, NMT1, NOA1, NOB1, NOC2L, NOC3L, NOC4L, NOLC1, NOM1,
NOMO1, NONO, NOP14, NOP16, NOP2, NOP53, NOP56, NOP58, NOP9, NPEPPS, NPLOC4, NPM1, NQO1, NQO2, NR2C2, NR2F2, NR2F6, NRDC, NSD2, NSDHL, NSF, NSMAF, NSRP1, NSUN2, NSUN4,
NSUN5, NTPCR, NUAK1, NUCLEOLIN, NUDC, NUDT1, NUDT16, NUDT16L1, NUDT21, NUF2, NUFIP2, NUMA1, NUP153, NUP155, NUP188, NUP205, NUP210, NUP214, NUP37, NUP88, NUP93, NUSAP1, NXF1, OAT, OGDH,
OGDHL, OLA1, OPA1, OPLAH, ORC2, ORC3, OTUB1, OTULINL, OXSR1, P3H1, P4HA2, P4HB, PA2G4, PABPC1, PABPC3, PABPC4, PABPN1, PACS1, PAFAH1B2, PAFAH1B3, PAICS, PAIP1, PAIP2, PAK1, PAK1IP1,
PAK4, PALM2AKAP2, PARN, PARP1, PARP4, PARVA, PARVB, PATL1, PATZ1, PAXIP1, PBRM1, PBXIP1, PCBD1, PCBP1, PCBP2, PCBP3, PCCA, PCCB, PCF11, PCID2, PCK2, PCM1, PCMT1, PCNA, PCSK7,
PDAP1, PDCD10, PDCD5, PDCD6, PDCD6IP, PDE4DIP, PDF, PDHA1, PDHB, PDIA3, PDIA4, PDIA6, PDLIM5, PDLIM7, PDPK1, PDXK, PEBP1, PECR, PEF1, PEG10, PEG3, PELP1, PES1, PFDN2, PFKL,
PFKM, PFKP, PFN1, PFN2, PGAM1, PGAM2, PGAM4, PGAM5, PGD, PGK1, PGM2, PHB1, PHB2, PHF3, PHF5A, PHGDH, PI4KA, PICALM, PIGK, PIK3CA, PIK3CB, PIK3R1, PIK3R2, PIK3R3, PIK3R4,
PIM1, PIN1, PIP, PIP4K2A, PKLR, PKM, PKN1, PKN2, PKP1, PKP3, PLAA, PLCB3, PLCD3, PLCG1, PLEC, PLIN3, PLK1, PLOD1, PLOD3, PLP2, PLRG1, PLS1, PLS3, PMVK, PNKP,
PNN, PNO1, PNP, PNPLA6, POF1B, POFUT1, POFUT2, POGZ, POLD1, POLD2, POLD3, POLDIP3, POLE, POLG, POLG2, POLR1A, POLR1C, POLR1G, POLR2A, POLR2B, POLR2C, POLR2D, POLR2E, POLR2H, POLR2I,
POLR3A, POLR3C, POLR3D, POLR3E, POLRMT, POP1, POP4, POP5, PPA1, PPA2, PPIA, PPID, PPIG, PPIH, PPIL1, PPIL4, PPL, PPP1CA, PPP1CB, PPP1CC, PPP1R10, PPP1R8, PPP2CA, PPP2CB, PPP2R1A,
PPP2R1B, PPP2R2A, PPP2R2B, PPP2R2D, PPP3CB, PPT1, PRDX1, PRDX2, PRDX3, PRDX4, PRDX6, PRH2, PRKAA1, PRKAA2, PRKAB1, PRKAB2, PRKACA, PRKACB, PRKAG1, PRKAG2, PRKAR1A, PRKAR1B, PRKAR2A, PRKAR2B, PRKCA,
PRKCB, PRKCD, PRKCI, PRKCSH, PRKCZ, PRKDC, PRKG1, PRKN, PRKRA, PRMT1, PRMT5, PRMT8, PRP4K, PRPF19, PRPF3, PRPF31, PRPF38B, PRPF39, PRPF4, PRPF40A, PRPF6, PRPF8, PRPH, PRPS2, PRR4,
PRRC2A, PRRC2C, PRXL2A, PSIP1, PSMA1, PSMA2, PSMA4, PSMA5, PSMA6, PSMA7, PSMB1, PSMB2, PSMB3, PSMB4, PSMB5, PSMB6, PSMC1, PSMC2, PSMC3, PSMC4, PSMC5, PSMC6, PSMD1, PSMD11, PSMD12,
PSMD13, PSMD14, PSMD2, PSMD3, PSMD4, PSMD6, PSMD7, PSMD9, PSME3, PSMG1, PSMG2, PSPC1, PTBP1, PTBP3, PTCD1, PTCD3, PTGES2, PTGES3, PTGR3, PTK2B, PTMA, PTPN11, PTPN23, PTRH2, PUF60,
PUM1, PUM2, PUM3, PURA, PUS1, PUS7, PUS7L, PWP1, PYCR1, PYCR2, PYCR3, PYGB, PYGL, PYM1, QARS, QKI, QPCT, RAB10, RAB11B, RAB11FIP5, RAB15, RAB1A, RAB33B, RAB35, RAB39A,
RAB3GAP2, RAB5C, RAB7A, RAC1, RAC2, RACGAP1, RACK1, RAD18, RAD21, RAD50, RAE1, RALY, RALYL, RAMAC, RAN, RANBP1, RANBP2, RANBP6, RANGAP1, RAP1B, RAP2B, RAP2C, RARS1, RARS2, RASAL3,
RASSF1, RASSF5, RAVER1, RBBP4, RBBP5, RBBP6, RBBP7, RBM10, RBM12, RBM12B, RBM14, RBM15, RBM15B, RBM17, RBM19, RBM22, RBM26, RBM27, RBM28, RBM3, RBM34, RBM39, RBM4, RBM42, RBM45,
RBM4B, RBMS2, RBMX, RBMXL2, RCBTB1, RCC1, RCC1L, RCC2, RCN1, RCN2, RCOR1, RDX, RECQL, RFC1, RFC2, RFC3, RFC4, RFC5, RIBC2, RIF1, RING1, RIOK1, RMDN1, RNASEH1, RNF2,
RNH1, RNMT, RNPEP, RNPS1, RO60, ROCK2, RPA1, RPA2, RPA3, RPF2, RPL10, RPL10A, RPL10L, RPL11, RPL12, RPL13, RPL13A, RPL14, RPL15, RPL17, RPL18, RPL18A, RPL19, RPL21, RPL22,
RPL23, RPL23A, RPL24, RPL26, RPL26L1, RPL27, RPL27A, RPL28, RPL29, RPL3, RPL30, RPL31, RPL32, RPL34, RPL35, RPL35A, RPL36, RPL36A, RPL36AL, RPL37, RPL37A, RPL38, RPL4, RPL5, RPL6,
RPL7, RPL7A, RPL7L1, RPL8, RPLP0, RPLP1, RPLP2, RPN1, RPN2, RPP30, RPP38, RPS10, RPS11, RPS12, RPS13, RPS14, RPS15, RPS15A, RPS16, RPS17, RPS18, RPS19, RPS19BP1, RPS2, RPS20,
RPS21, RPS23, RPS24, RPS25, RPS26, RPS27, RPS27L, RPS28, RPS29, RPS3, RPS3A, RPS4X, RPS4Y1, RPS4Y2, RPS5, RPS6, RPS6KA1, RPS6KA2, RPS6KA3, RPS6KA4, RPS6KA6, RPS6KB2, RPS7, RPS8, RPS9,
RPSA, RPTN, RPUSD2, RPUSD4, RRBP1, RRM1, RRP1, RRP12, RRP1B, RRS1, RSL1D1, RSU1, RTCA, RTCB, RTRAF, RUVBL1, RUVBL2, RXRB, S100A10, S100A11, S100A16, S100A4, S100A7, S100A8, S100A9,
S1PR5, SACK1H, SACS, SAFB, SAFB2, SAMHD1, SAR1A, SAR1B, SARS1, SART1, SART3, SCAF11, SCAF4, SCAMP3, SCAP, SCCPDH, SCFD2, SCRIB, SCYL1, SCYL2, SDAD1, SDCBP, SDHA, SDHB, SEC13,
SEC16A, SEC22B, SEC23A, SEC23B, SEC24A, SEC24B, SEC24C, SEC31A, SEC31B, SEC61A1, SEC61B, SEC63, SEH1L, SEPSECS, SEPTIN2, SEPTIN7, SEPTIN9, SERBP1, SERPINB12, SERPINB13, SERPINB2, SERPINB3, SERPINB4, SERPINB8, SERPINH1,
SET, SETX, SF1, SF3A1, SF3A2, SF3A3, SF3B1, SF3B2, SF3B3, SF3B4, SF3B5, SFN, SFPQ, SFXN3, SGPL1, SH3BP1, SHMT1, SHMT2, SHOC2, SHROOM3, SIK2, SIK3, SIN3A, SIPA1, SIRT1,
SIRT7, SLC16A1, SLC1A3, SLC1A5, SLC25A1, SLC25A12, SLC25A13, SLC25A24, SLC25A3, SLC25A31, SLC25A4, SLC25A5, SLC25A6, SLC27A2, SLC2A1, SLC3A2, SLC7A5, SLIRP, SLK, SLTM, SLX9, SMAP2, SMARCA1, SMARCA2, SMARCA4,
SMARCA5, SMARCAD1, SMARCAL1, SMARCB1, SMARCC1, SMARCC2, SMARCD1, SMARCE1, SMC1A, SMC2, SMC3, SMC4, SMCHD1, SMG1, SMN2, SMU1, SMURF1, SMURF2, SNAP23, SND1, SNRNP200, SNRNP27, SNRNP40, SNRNP70, SNRPA,
SNRPA1, SNRPB, SNRPB2, SNRPC, SNRPD1, SNRPD2, SNRPD3, SNRPE, SNRPF, SNRPG, SNU13, SNUPN, SNW1, SNX3, SOD2, SOX15, SPATS2L, SPR, SPRR2A, SPRR2B, SPRR2D, SPRR2E, SPRR2G, SPRTN, SPTAN1,
SPTBN1, SQOR, SQSTM1, SREK1, SRI, SRM, SRP14, SRP19, SRP54, SRP68, SRP72, SRP9, SRPK1, SRPRA, SRPRB, SRPX, SRRM1, SRRM2, SRRT, SRSF1, SRSF10, SRSF11, SRSF2, SRSF3, SRSF4,
SRSF5, SRSF6, SRSF7, SRSF9, SSB, SSBP1, SSR4, SSRP1, ST13, STAG1, STAT3, STAT5B, STAU1, STBD1, STIP1, STK10, STK24, STK3, STK33, STK4, STMN1, STOM, STOML2, STON2, STRAP,
STRBP, STT3B, STX4, STXBP2, STXBP3, SUB1, SUGT1, SUMF2, SUMO2, SUMO3, SUN2, SUPT16H, SUPT4H1, SUPT5H, SUPV3L1, SURF4, SYK, SYMPK, SYNE1, SYT1, SYT11, SYT2, SYT3, SYT4, SYT7,
SYT8, SYT9, TAB1, TAB3, TAF12, TAF15, TAF9, TAGLN2, TANK, TAOK1, TARDBP, TARS1, TARS2, TBC1D15, TBC1D2B, TBK1, TBKBP1, TBL1XR1, TBL2, TCERG1, TCP1, TDRD5, TECR, TEFM, TENM3,
TEX10, TF, TFAM, TFB2M, TFG, TFPI, TFRC, TGM1, TGM2, TGM3, THBS1, THEM6, THOC1, THOC2, THOC6, THRAP3, THUMPD1, TIA1, TIAL1, TIMM44, TIMM50, TJP1, TJP2, TK1, TKT,
TLN1, TMC1, TMED10, TMED2, TMED9, TMEM109, TMEM160, TMEM177, TMEM214, TMPO, TMX1, TNIK, TNK1, TNK2, TNPO1, TNPO2, TNRC6B, TOE1, TOMM34, TOP1, TOP2A, TOP2B, TOR1A, TOR1B, TOX4,
TP53, TP53BP1, TP63, TPI1, TPM1, TPM3, TPM4, TPP1, TPR, TRA2A, TRA2B, TRAP1, TRIM21, TRIM25, TRIM28, TRIM29, TRIM41, TRIM45, TRIM56, TRIP12, TRIP13, TRMT112, TRMT2A, TRMT6, TRMT61A,
TRMT61B, TRUB1, TRUB2, TSG101, TSLIG2, TSLIG3A, TSLIG3B, TSLIG3C, TSN, TSR1, TSR2, TTBK2, TTC9C, TTK, TTLL12, TTN, TUBA1A, TUBA1B, TUBA1C, TUBA3C, TUBA3E, TUBA4A, TUBAL3, TUBB, TUBB1,
TUBB2A, TUBB2B, TUBB3, TUBB4A, TUBB4B, TUBB6, TUBB8, TUBG1, TUBGCP2, TUBGCP3, TUFM, TUT4, TWF1, TXN, TXNDC12, TXNDC5, TYMS, U2AF1, U2AF2, U2SURP, UACA, UBA1, UBA5, UBA52, UBA7,
UBAP2L, UBB, UBC, UBD, UBE2L3, UBE2M, UBE2N, UBE2NL, UBE2Q1, UBE3C, UBL4A, UBL5, UBR4, UBR5, UBTF, UCHL5, UCK2, UFL1, UGDH, UHRF1, ULK3, UNC45A, UNC80, UPF1, UPF2,
UQCRC2, USP10, USP15, USP39, USP48, USP7, USP9Y, UTP14A, UTP18, UTP23, UTP3, UTRN, VAMP8, VAPA, VARS1, VARS2, VASP, VAT1, VCAM1, VCL, VCP, VDAC1, VDAC2, VIM, VPS13D,
VPS26A, VPS28, VPS33B, VPS35, VPS45, VRK1, VSIG8, VTA1, VTN, WAPL, WASHC5, WBP2, WDFY3, WDR1, WDR11, WDR18, WDR33, WDR36, WDR45B, WDR48, WDR5, WDR6, WDR62, WDR77, WIZ,
WRN, XAB2, XPNPEP3, XPO1, XPO4, XPO5, XPO6, XPO7, XPOT, XRCC1, XRCC4, XRCC5, XRCC6, XRN2, YAE1, YARS1, YARS2, YBEY, YBX1, YBX2, YBX3, YES1, YLPM1, YTHDC2, YTHDF1,
YTHDF2, YTHDF3, YWHAB, YWHAE, YWHAG, YWHAH, YWHAQ, YWHAZ, YY1, ZBTB4, ZC2HC1A, ZC3H11A, ZC3H14, ZC3H15, ZC3H4, ZC3HAV1, ZC3HAV1L, ZCCHC3, ZCCHC8, ZFP91, ZFR, ZMPSTE24, ZNF207, ZNF326, ZNF510,
ZNF512B, ZNF638, ZNF676, ZNF787, ZNFX1, ZRANB2, ZW10, ZWILCH, ZYX

Set: SYNCRIP
synaptotagmin binding, cytoplasmic RNA interacting protein. This gene encodes a member of the cellular heterogeneous nuclear ribonucleoprotein (hnRNP) family. hnRNPs are RNA binding proteins that complex with heterogeneous nuclear RNA (hnRNA) and regulate alternative splicing, polyadenylation, and other aspects of mRNA metabolism and transport. The encoded protein plays a role in multiple aspects of mRNA maturation and is associated with several multiprotein complexes including the apoB RNA editing-complex and survival of motor neurons (SMN) complex. Alternatively spliced transcript variants encoding multiple isoforms have been observed for this gene, and a pseudogene of this gene is located on the short arm of chromosome 20. [provided by RefSeq, Dec 2011] (NCBI Entrez Gene Database, 10492)
Link: http://www.ncbi.nlm.nih.gov/gene/10492
